Disease: Preeclampsia
Species: Homo sapiens
Database: Orphanet rare diseases and associated genes
Description: A hypertensive disorder of pregnancy that is characterized by new-onset hypertension with proteinuria presenting after 20 weeks of gestation, and depending on mild or severe forms may initially present with severe headache, visual disturbances, and hyperreflexia.
Identifier: ORPHA:275555
Parent terms: is a Rare disorder related with pregnancy, childbirth and puerperium

Associated genes (3):
- CORIN (corin, serine peptidase): major susceptibility factor, PMID:22437503
- FLT1 (fms related receptor tyrosine kinase 1): major susceptibility factor, PMID:28628106
- STOX1 (storkhead box 1): major susceptibility factor, PMID:21490791
